GO term: red or far-red light signaling pathway
Species: Arabidopsis thaliana
Database: Gene Ontology annotations
Description: The series of molecular signals initiated upon sensing by photoreceptor molecules of red light or far red light. Red light is electromagnetic radiation of wavelength of 580-700nm. Far red light is electromagnetic radiation of wavelength 700-800nm. An example of this response is seen at the beginning of many plant species developmental stages. These include germination, and the point when cotyledon expansion is triggered. In certain species these processes take place in response to absorption of red light by the pigment molecule phytochrome, but the signal can be reversed by exposure to far red light. During the initial phase the phytochrome molecule is only present in the red light absorbing form, but on absorption of red light it changes to a far red light absorbing form, triggering progress through development. An immediate short period of exposure to far red light entirely returns the pigment to its initial state and prevents triggering of the developmental process. A thirty minute break between red and subsequent far red light exposure renders the red light effect irreversible, and development then occurs regardless of whether far red light exposure subsequently occurs.
Identifier: GO:0010017
Synonyms: red or far red light signaling pathway; red or far-red light signal transduction; red or far-red light signalling pathway; red/far red light signaling pathway
Parent terms: is a signal transduction; is a cellular response to red or far red light
Child terms with annotated genes: red, far-red light phototransduction (20); far-red light signaling pathway (9); red light signaling pathway (17)
Aspect: biological process
Evidence codes: IBA biological aspect of ancestor; IDA direct assay; IEA electronic annotation; IEP expression pattern; IMP mutant phenotype

Genes annotated directly (33):
- PRR7 (pseudo-response regulator 7): acts upstream of or within, IMP PMID:14563930 | involved in, IBA
- DRT111 (D111/G-patch domain-containing protein): involved in, IMP PMID:28760995; IMP PMID:36282917
- PIF4 (phytochrome interacting factor 4): acts upstream of or within, IMP PMID:12006496 | involved in, IEA
- RRC1 (RNA recognition motif (RRM)-containing protein): involved in, IMP PMID:36282917
- SHB1 (EXS (ERD1/XPR1/SYG1) family protein): acts upstream of or within, IMP PMID:16500988
- ELF4 (EARLY FLOWERING-like protein (DUF1313)): acts upstream of or within, IMP PMID:16891401
- SOUL-1 (SOUL heme-binding family protein): acts upstream of or within, IMP PMID:16891401
- KIN1 (stress-responsive protein (KIN1) / stress-induced protein (KIN1)): acts upstream of or within, IEP PMID:17965713
- PRR9 (pseudo-response regulator 9): acts upstream of or within, IMP PMID:16891401 | involved in, IBA
- HY5 (Basic-leucine zipper (bZIP) transcription factor family protein): acts upstream of or within, IMP PMID:16891401 | involved in, IBA
- HB-2 (homeobox protein 2): acts upstream of or within, IEP PMID:17965713
- AT4G34550 (F-box protein): involved in, IMP PMID:29263319; IBA
- PIL1 (phytochrome interacting factor 3-like 1): acts upstream of or within, IMP PMID:16891401; IEP PMID:17965713 | involved in, IBA; IEA
- PTAC6 (plastid transcriptionally active 6): acts upstream of or within, IMP PMID:33001465
- FAR1: acts upstream of or within, IMP PMID:10444599; IMP PMID:18715961
- PIF3 (phytochrome interacting factor 3): acts upstream of or within, IMP PMID:10318970 | involved in, IBA; IEA
- CKB1 (casein kinase II beta chain 1): acts upstream of or within, IDA PMID:21330376
- ARR4 (response regulator 4): acts upstream of or within, IMP PMID:11691995 | involved in, IBA
- PIL5 (phytochrome interacting factor 3-like 5): involved in, IEA
- SRR1 (sensitivity to red light reduced protein (SRR1)): involved in, IMP PMID:12533513
- AFR (Galactose oxidase/kelch repeat superfamily protein): involved in, IMP PMID:14653999
- PIL6 (phytochrome interacting factor 3-like 6): involved in, IEA
- COR15A (cold-regulated 15a): acts upstream of or within, IEP PMID:17965713
- AT4G28811 (basic helix-loop-helix (bHLH) DNA-binding superfamily protein): involved in, IEA
- PIL2 (phytochrome interacting factor 3-like 2): acts upstream of or within, IEP PMID:17965713 | involved in, IBA; IEA
- PKS1 (phytochrome kinase substrate 1): acts upstream of or within, IMP PMID:16891401 | involved in, IBA
- AT4G31200 (SWAP (Suppressor-of-White-APricot)/surp RNA-binding domain-containing protein): involved in, IMP PMID:36282917
- PKS4 (phytochrome kinase substrate 4): acts upstream of or within, IMP PMID:18390804 | involved in, IBA
- AT2G16365 (F-box family protein): involved in, IMP PMID:29263319; IBA
- SPA1 (SPA (suppressor of phyA-105) protein family): acts upstream of or within, IMP PMID:16891401 | involved in, IBA
- FHY3 (far-red elongated hypocotyls 3): acts upstream of or within, IMP PMID:18715961
- BBX32 (B-box 32): acts upstream of or within, IMP PMID:21632973
- PP5.2 (protein phosphatase 5.2): acts upstream of or within, IMP PMID:15707897

Genes annotated directly: involved in, IBA (13):
- ALC (basic helix-loop-helix (bHLH) DNA-binding superfamily protein)
- ARR15 (response regulator 15)
- ARR3 (response regulator 3)
- ARR6 (response regulator 6)
- ARR7 (response regulator 7)
- AT1G18810 (phytochrome kinase substrate-like protein)
- AT1G68240 (basic helix-loop-helix (bHLH) DNA-binding superfamily protein)
- HYH (HY5-homolog)
- PKS2 (phytochrome kinase substrate 2)
- PRR3 (pseudo-response regulator 3)
- PRR5 (two-component response regulator-like protein)
- RR5 (response regulator 5)
- SPA2 (SPA1-related 2)

Further genes annotated to more specific terms (28):
AT1G64620, AT4G28790, AT4G28800, AT4G28815, CO, COL3, DAG1, DAG2, EID1, ELF3, FHY1, HFR1, HRB1, JAR1, LAF1, NDPK2, PAPP2C, PAT1, PFT1, PHYA, PHYB, PHYC, PHYD, PHYE, PP7,
ROC1, SCL21, TOPP4
